Organism: Xenopus tropicalis
Source: Alliance of Genome Resources disease annotations
Evidence codes: IEA electronic annotation

Associated genes (1):
- mplkip (M-phase specific PLK1 interacting protein): implicated via orthology, IEA based on MPLKIP (Hsa)

Disease: nonphotosensitive trichothiodystrophy 4
A nonphotosensitive trichothiodystrophy that is characterized by brittle hair, short stature, decreased fertility and cognitive impairment without photosensitivity has material basis in mutations in the TTDN1 gene.
Identifier: DOID:0050528
Synonyms: MPLKIP-RELATED DISORDERS; nonphotosensitive trichothiodystrophy 1; Pollitt syndrome; trichorrhexis nodosa syndrome; trichothiodystrophy-neurocutaneous syndrome; trichothiodystrophy-neurotrichocutaneous syndrome of Pollitt
Parent terms: is a autosomal recessive disease; is a nonphotosensitive trichothiodystrophy
